Coenzyme Q10 Deficiency
Homo sapiens, Harmonizome dataset DisGeNET Gene-Disease Associations

Link: https://www.disgenet.org/browser/0/1/0/C1843920
Set type: disease
Association: gene-disease associations curated from genetic association studies
Measurement: genetic association by data aggregation from genome-wide association and other genetic association studies

Genes (22):
AFP ANO10 APTX ATG5 COQ2 COQ4 COQ6 COQ7 COQ8A COQ8B COQ9 ENTPD5 ETFDH MPV17 MT-ATP6 PDSS1 PDSS2 PIK3C2A POLG SLC2A1 SQOR TK2
